Organism: Homo sapiens
Source: miEAA, GO Annotations indirect mature

microRNAs (67):
hsa-miR-4647, hsa-miR-4434, hsa-miR-6825-5p, hsa-miR-4281, hsa-miR-6499-3p, hsa-miR-5001-5p, hsa-miR-335-5p, hsa-miR-4525, hsa-miR-6814-5p, hsa-miR-7110-5p, hsa-miR-708-5p, hsa-miR-4447, hsa-miR-6870-5p, hsa-miR-133b, hsa-miR-4731-5p, hsa-miR-3139, hsa-miR-6842-5p, hsa-miR-34a-5p, hsa-miR-133a-3p, hsa-miR-1205, hsa-miR-6807-5p, hsa-miR-625-5p, hsa-miR-6752-5p, hsa-miR-4446-3p, hsa-miR-3689d,
hsa-miR-4492, hsa-miR-6835-5p, hsa-miR-4418, hsa-miR-4498, hsa-miR-7106-5p, hsa-miR-4768-3p, hsa-miR-6851-5p, hsa-miR-6751-5p, hsa-miR-5787, hsa-miR-762, hsa-miR-1253, hsa-miR-4722-5p, hsa-miR-28-5p, hsa-miR-765, hsa-miR-1286, hsa-miR-4662b, hsa-miR-4426, hsa-miR-509-5p, hsa-miR-873-5p, hsa-miR-1288-3p, hsa-miR-4516, hsa-miR-5703, hsa-miR-1275, hsa-miR-6134, hsa-miR-509-3-5p,
hsa-miR-4723-5p, hsa-miR-4472, hsa-miR-7-5p, hsa-miR-6799-5p, hsa-miR-455-3p, hsa-miR-637, hsa-miR-6803-5p, hsa-miR-6516-5p, hsa-miR-7111-5p, hsa-miR-5698, hsa-miR-6085, hsa-miR-92a-2-5p, hsa-miR-5010-5p, hsa-miR-4505, hsa-miR-328-3p, hsa-miR-1247-3p, hsa-miR-4665-5p

microRNA set: negative regulation of potassium ion export across plasma membrane (GO:1903765)
